Organism: Homo sapiens
Source: Enrichr library CellMarker Augmented 2021
Set type: marker genes of a cell type
Resource: http://biocc.hrbmu.edu.cn/CellMarker/

Genes (74):
- ITGA2 (integrin subunit alpha 2)
- ITGB2 (integrin subunit beta 2)
- VIM (vimentin)
- POU5F1 (POU class 5 homeobox 1)
- MCAM (melanoma cell adhesion molecule)
- IL6ST (interleukin 6 cytokine family signal transducer)
- CD276 (CD276 molecule)
- PECAM1 (platelet and endothelial cell adhesion molecule 1)
- CD3G (CD3 gamma subunit of T-cell receptor complex)
- CSPG4 (chondroitin sulfate proteoglycan 4)
- PIWIL2 (piwi like RNA-mediated gene silencing 2)
- PDGFRA (platelet derived growth factor receptor alpha)
- CASP3 (caspase 3)
- ERBB2 (erb-b2 receptor tyrosine kinase 2)
- SUSD2 (sushi domain containing 2)
- DAZL (deleted in azoospermia like)
- ITGA5 (integrin subunit alpha 5)
- ITGA1 (integrin subunit alpha 1)
- CD14 (CD14 molecule)
- NRP1 (neuropilin 1)
- ITGAM (integrin subunit alpha M)
- NGFR (nerve growth factor receptor)
- TFRC (transferrin receptor)
- BMPR1B (bone morphogenetic protein receptor type 1B)
- CD99 (CD99 molecule (Xg blood group))
- NT5E (5'-nucleotidase ecto)
- VCAM1 (vascular cell adhesion molecule 1)
- CD63 (CD63 molecule)
- ADGRE5 (adhesion G protein-coupled receptor E5)
- CD58 (CD58 molecule)
- BMPR2 (bone morphogenetic protein receptor type 2)
- IL4R (interleukin 4 receptor)
- FZD9 (frizzled class receptor 9)
- ALPL (alkaline phosphatase, biomineralization associated)
- STRA8 (stimulated by retinoic acid 8)
- ANPEP (alanyl aminopeptidase, membrane)
- DDX4 (DEAD-box helicase 4)
- MME (membrane metalloendopeptidase)
- NCAM1 (neural cell adhesion molecule 1)
- GYPB (glycophorin B (MNS blood group))
- ENG (endoglin)
- KIT (KIT proto-oncogene, receptor tyrosine kinase)
- CD3E (CD3 epsilon subunit of T-cell receptor complex)
- ITGA3 (integrin subunit alpha 3)
- ALCAM (activated leukocyte cell adhesion molecule)
- ACTA2 (actin alpha 2, smooth muscle)
- TNFRSF1A (TNF receptor superfamily member 1A)
- ITGA6 (integrin subunit alpha 6)
- CDH1 (cadherin 1)
- SLC3A2 (solute carrier family 3 member 2)
- GYPA (glycophorin A (MNS blood group))
- PDGFRB (platelet derived growth factor receptor beta)
- PROM1 (prominin 1)
- CD55 (CD55 molecule (Cromer blood group))
- THY1 (Thy-1 cell surface antigen)
- CD59 (CD59 molecule (CD59 blood group))
- PTPRC (protein tyrosine phosphatase receptor type C)
- CD200 (CD200 molecule)
- CD53 (CD53 molecule)
- ICAM1 (intercellular adhesion molecule 1)
- ITGB5 (integrin subunit beta 5)
- ITGAV (integrin subunit alpha V)
- CD3D (CD3 delta subunit of T-cell receptor complex)
- ITGB3 (integrin subunit beta 3)
- ITGB1 (integrin subunit beta 1)
- CD34 (CD34 molecule)
- ZBTB16 (zinc finger and BTB domain containing 16)
- GNL3 (G protein nucleolar 3)
- CD9 (CD9 molecule)
- FN1 (fibronectin 1)
- ITGB4 (integrin subunit beta 4)
- CDH2 (cadherin 2)
- BMPR1A (bone morphogenetic protein receptor type 1A)
- CD44 (CD44 molecule (IN blood group))

Gene list: Mesenchymal Stem cell:Undefined
